Organism: Homo sapiens
Source: Orphanet rare diseases and associated genes

Associated genes (1):
- BCOR (BCL6 corepressor): disease-causing germline mutation(s), PMID:22301464 PMID:15004558 PMID:15770227

Disease: Oculofaciocardiodental syndrome
Oculo-facio-cardio-dental syndrome (OFCD) is a very rare multiple congenital anomaly syndrome characterized by dental radiculomegaly, congenital cataract, facial dismorphism and congenital heart disease.
Identifier: ORPHA:2712
Parent terms: is a Syndromic microphthalmia-anophthalmia-coloboma; is a Malformation syndrome with odontal and/or periodontal component; is a Multiple congenital anomalies/dysmorphic syndrome-intellectual disability; is a Genetic multiple congenital anomalies/dysmorphic syndrome-intellectual disability; is a Syndromic genetic cataract; is a Rare disease with glaucoma as a major feature; is a Genetic malformation syndrome with odontal and/or periodontal component; is a Syndromic cataract
